Set: ventral aorta
Species: Danio rerio
Database: FishEnrichr library Phenotype GeneRIF Predicted zscore
Set type: genes predicted for the term from their co-expression with genes already linked to it

Genes (86):
foxc1b, il6st, runx1, mvp, fn1a, angptl2b, loxa, cxcl18b, tcf21, lmo2, zfpm1, spry4, klf2b, fn1b, sdc4, lpp, ccdc80, wt1b, ptges, mmp15a, socs3a, itgb1a, add3a, abcc6a, cyp26b1,
fosl2, egr2b, notch2, crispld2, ccl25b, mafba, fosab, crip2, tgfb2, gna12a, tgfb1a, il1b, smad3a, timp2a, rnf213a, jun, cnn2, urp1, dpt, mmp14a, gpr84, loxl3b, pdgfrb, igf2b, sparc,
ltbp3, tgfb3, s1pr1, piezo1, ccn2a, ifitm1, mgp, blvrb, boc, irf7, cebpa, rgs2, msna, ctsk, scube1, angptl1a, atoh8, serpine1, mdka, egfra, wt1a, egr1, mmp14b, fhl1b, creb3l2,
snx5, acvrl1, enpp2, jdp2b, tnfrsf1a, hspa12b, gadd45aa, tbx18, fam53b, enpp1, pmaip1
